# Adnp (activity-dependent neuroprotective protein)

Organism: Mus musculus
Source: ChIP-Atlas target genes
Method: ChIP-seq peaks within 1 kb of the transcription start site, averaged over public experiments; at most 1,000 genes are listed

Genes ranked by mean peak score (1000):
Mis18bp1, Exd1, Chp1, Zpr1, Bspry, Igfbp4, Cwf19l2, Mterf1b, Tiparp, Mterf1a, Pnpla6, Tmem221, Lrch1, Polr2e, Cnnm3, Dyrk1a, Cyp21a1, St6galnac6, Ctdsp1, Rnf135, Zbtb44, Rnf216, Ctnnb1, Prkab1, Erbb3,
Iffo2, Rtn2, Kif20b, Oscar, Ndufa3, Heatr5a, Zfp72, Calm3, Nlrx1, B230219D22Rik, Mrpl54, Apba3, Asmt, Laptm5, Arhgap22, Nup205, Pak1ip1, Tjp2, Shld1, Ddb2, Pcx, Srebf1, Ddx19a, Cep164, Mcph1,
Hspb7, Ramac, Rmnd1, Dcph1, Sympk, Foxa3, Lsp1, Rfwd3, Anapc7, Tysnd1, Gmfg, Nlrc4, Zfat, Zfp647, Nop10, Ddx59, Ssc4d, Atf7, Cox5b, Agk, Plekhg2, Hps1, Tmem51, Cse1l, Suclg1,
Nt5m, Ppid, Pxmp4, Casp9, Clpb, Mrps16, Cflar, Chkb, Piezo1, Fbxw4, Vcl, Med1, Gadd45gip1, Fblim1, Fbxo4, Got1, Rfc5, Diaph2, Gpr155, Cox18, Scand1, Cnbd2, Ap4e1, Zdhhc6, Vti1a,
Pigv, Cgnl1, Mesp1, Vps11, Cdkl3, Dap, Abhd16a, Mief2, Gm9222, Edrf1, Sh3glb2, H4f16, Unc119, Med16, Zfp583, 2210016L21Rik, Trim59, Mrps30, Clybl, Zc3h3, Stra6l, Arf1, Scimp, Mrpl20, Dnm1l,
Rpf1, Rrbp1, Fbxw5, C8g, Zc3h14, Mdm4, Supt5, Serinc2, Exosc5, Bckdha, Snx2, Tmem109, Mdfic, Hapln2, Itpripl2, Borcs5, Coa6, Fam47e, Abcf2, Trim47, Hjurp, A730008H23Rik, Eif2s3x, Lsm10, Fcrl1,
Mapk9, Pfas, Tfap4, Cnot8, Med22, Miso1, Ltn1, Mapk8ip3, Cbx2, Ino80b, Kdm3b, Dnaaf4, Slc44a2, Pfkfb1, Apex2, Tpd52l2, Rnps1, Rnf8, Mkrn2, Rbm14, Gm21992, Usp34, Pml, Grpel2, Cenps,
Proser3, Hspb6, Cep15, Abraxas2, Rab3a, Ebag9, Bmp1, Parp12, Rsl1d1, Rpl13, Il1b, Rhobtb1, Nmnat3, Qrsl1, Def8, Atp5mg, Tmem270, Tax1bp3, Emc6, Sco2, Chka, Slc17a8, Esco1, Or10aa1, Man2b2,
Dnmbp, Mcub, Chd2, Nr2c1, Nans, Prss50, Bend4, Shfl, Arl5a, Lsr, Fam187b, Syn1, Thap1, Prune1, Slco3a1, Pkib, Decr1, Fdxacb1, Cfap68, Zfp335, Taf6l, Tmcc2, Asb6, Ly96, Plxnb2,
Frg2f1, Foxj3, Med4, Traf2, Galnt10, Zfp184, Dcp1a, Gas2l1, Gask1b, Ocel1, Ccdc124, Trim13, Slc2a9, 4833439L19Rik, Efemp2, Gne, Rab8a, Nsfl1c, Pacsin2, Pgap2, Osgin1, Pdcd6ip, Ift122, Tcf3, Zfp110,
Alox12, Kdm4b, Cct2, Zfp706, Pofut2, Ino80e, 9430015G10Rik, Emp3, Rpl37a, Sirt6, Get1, Ube2l6, Nr3c1, Myef2, Isoc2b, Chd1l, Gpcpd1, Cdc23, Acad12, Polr3e, Gdf15, Zfp952, Ints8, Zfp882, Rpl14,
Nup98, Pom121, Dcaf10, Gpr35, Zfand4, Lhpp, Smg9, 2810021J22Rik, Cc2d1a, Brme1, Tomt, Tomm40l, Intu, Brk1, Rhou, Nr1h2, Tmed2, Hscb, Chek2, Tpr, Odr4, Trmt5, Slc38a6, Proser1, Nhlrc3,
Atf1, Plekhg4, Itpa, Srf, Noc2l, Zfp784, Sgta, Trnau1ap, Yif1b, Fbxo47, Rps2, Rnf151, Elob, Vamp5, Adsl, Camk1, Sde2, 2900026A02Rik, Yeats4, Hirip3, Ets2, Scmh1, Oasl1, Lztr1, Arhgef1,
Rbm19, Gars1, Ggnbp1, Ercc6l2, Kctd6, Khdc4, Rsad1, Pld3, 2310022A10Rik, Ankrd24, Slc35e3, Selenok, Ccdc126, Cbfa2t2, Tyw5, Pla2g15, Maip1, Ppp6r2, Tmem242, Ccdc17, AB124611, Rab29, Slc39a8, Col1a1, Bbc3,
Rps19bp1, Ppp4c, Fads2, Pcbd2, Prr5l, Rab3il1, Best1, Uchl3, A130010J15Rik, 5730455P16Rik, Urgcp, Akt1, Zfp566, Cops2, Got2, Ciita, Ppp4r2, Rasgrp2, Snrnp200, 1810024B03Rik, Fuca1, Rmp24, Siah1a, Pomt1, Mapkbp1,
Rhof, Atp6v0d1, Parp16, Hes2, Sfxn5, Micu2, Birc3, Hdgf, Gpr84, Bckdk, Usp15, Slc46a3, Ocstamp, Cog1, Elavl1, Ankrd10, Riox2, Ccdc71, Jup, Sspn, Disp1, Adrm1, Ptpn11, Itgb3bp, Efcab7,
Dus3l, Prkag2, Irf9, Gucy2g, Catsperg1, Nup160, Tor1aip2, Kank2, Ano8, Zpbp, Lrwd1, Alkbh4, Ass1, Nol6, Rbm25, Dynlt1f, Dynlt1c, Asf1b, Prpf6, Ube2l3, Inka1, Zfp382, Mthfd1l, Ric1, Mllt6,
Gpatch3, Acbd4, Gpkow, Pex7, Qng1, Adprs, Wfs1, Cfap20, Oxr1, Tcap, Hnrnpc, Naa16, Herc4, Adnp, Gcfc2, Tecr, Atp9b, Urb2, Taf5l, Abcb8, Tex2, Cpsf1, H1f8, Tnpo3, Glg1,
Rfc2, Magohb, Kif18b, Rabif, C1qa, Bglap2, Whamm, Egfl7, Accs, Rnf180, Prkn, Pacrg, Exd2, Taf8, Ndufb3, Hycc2, Supt7l, Slc4a1ap, Pop5, Stx3, Cox16, Spmip11, Pcca, Mast3, Fam234a,
Cd72, Ogfr, Ly9, Zfp560, Uck1, Sdhaf3, Cpped1, Naaa, Nipsnap2, Timp2, Tpgs2, AW554918, Twsg1, E2f1, Ppm1m, Tsen2, Or4e2, Psmb5, Noc3l, Ca13, Xrcc5, Snrnp70, Zfp367, Mis18a, Trp53rka,
Rtf2, Tepsin, Ndufaf8, Prpf4, Luc7l, Cstb, Cdc26, Srsf9, Otud6b, Ncoa4, Bms1, Pih1d1, Aldh16a1, Phc2, Mfap1b, Eef2k, Vgll4, Tmem106c, Stat2, Abhd18, Zfp639, Mettl2, Spata2, Rnf114, Ankrd33,
Nktr, Bbln, Zfp74, Chd8, Tmem144, Nudt15, Tdrkh, Ntpcr, Dnajc11, Tmem268, Tbc1d5, Crtac1, Pofut1, Plagl2, Rps29, Rbis, Uba2, Vps39, Ndufv3, Ifi47, Fut8, Abcb4, Was, Atxn1l, Ccdc171,
Zfyve16, Akt2, Zbtb45, Tmem41b, Anapc15, Sec24c, Hdac6, Zmym2, Crem, Rps13, Plcd3, Pkn3, Aldh1b1, Wdsub1, Jade3, Idh3a, Ubp1, Sf3b1, Zfp809, Cd53, Gnb3, Ift38, Alkbh3, 1700037C18Rik, Tox4,
Rab2b, Rwdd3, Gabpb2, Eif4e2, Eef1akmt2, Clec4a3, Tspan18, Polr3gl, Fkbp5, Ap1ar, Dis3l, Ptpn12, Mllt1, 2610524H06Rik, Klhdc8b, Asap2, Ankrd13a, Tmem44, Zfp64, Rae1, BC051142, Rngtt, Rbm45, Fh1, Ccni,
2010109A12Rik, Suz12, Nufip2, Slc31a2, Ube3d, Dmap1, Psme4, Zfp839, Rpl32, Zc3h11a, Mapk6, Cyp27b1, Cacnb3, Tprkb, Nat8f1, Cd47, Akip1, Fosb, Nifk, Stam2, Rsl24d1, Taf13, Wdr70, Pigo, Ddx18,
Syt17, Tjp3, Card6, Scp2, Clec12a, Ubl7, Xpo1, Tasp1, Hif1an, Tut7, Mgarp, Ptger2, Pgghg, Tsku, Ift56, Tlcd3b, Adi1, Lamtor1, Ergic3, 6430550D23Rik, Abracl, LOC114841036, Fkbp2, Jrk, Bkgd,
Gna12, Thoc1, Mlxip, Gins4, Bloc1s6, Bank1, Sirpb1c, Commd1, Cplane1, Atp5mc2, Cdk18, Lair1, Rfx2, Nr2c2ap, Xylb, Pfn4, Rab20, Trmt10c, Thumpd2, Zfp598, Gorab, Ephb3, Plxnc1, Tfpt, Prpf31,
Ddx47, Dusp12, Tctn1, Ahi1, Nsd3, Pigs, Abi1, Gtf2h2, Fam98b, Ube2c, Zfp511, Tubgcp2, Saal1, Dusp10, 1700056E22Rik, Pttg1, H6pd, Atp9a, Agtrap, Zmym1, Tmem248, N4bp3, Avl9, Dhrs4, C1qc,
Mycbp2, Trim35, Gm11541, Apba1, Pold4, Ulk2, Mrps33, Haus6, Map4k1, Eif3k, Prcc, Spata7, Mff, Mrgbp, Smyd4, Rpa1, Gm33989, Pde5a, Bcdin3d, Pilra, Dlgap5, Pnp, Stard4, Secisbp2, Arl14ep,
Rsf1, Fam120a, Aamdc, Zmynd15, Tgfb1i1, Nek8, H2-T11-ps, Traf3ip3, Coro7, Exosc8, Alg5, Rapgef1, Polr1b, Trrap, Nup43, Celf1, Acad9, Pde6d, Cops7b, Stk38l, Tmem11, Relb, Zfp764, Slc35b1, Ctso,
Chst12, Copz2, Mrpl44, Crocc, Kdm3a, Eif3c, Slc25a20, A630095N17Rik, Ddost, Mvk, Mmab, 1110038F14Rik, Ints7, Dtl, 1700030J22Rik, Map3k20, Smim8, Gbp9, Tfrc, Adamts10, Rdh14, Zfp771, Anapc5, Plekhf1, Lpp,
Ankrd39, Atp6v1f, Mfsd8, Itga4, Gstm6, Dact3, Utp20, Kptn, Metap2, Mbd4, Depdc1a, Zfp398, Swsap1, Psmg2, Gm5150, Drg2, Cdc37l1, Scamp5, Kansl3, Smc5, Ruvbl2, Rpp38, Gys1, Lingo1, Cdk13,
Slc45a4, Dnajc24, Gpd1l, Btbd8, Rusc1, Tinf2, Pdlim7, Ebpl, Psma4, AY074887, Aldh1l1, Msl3l2, Tbcb, Polr2i, Zfp119a, Usp12, Mtmr4, Arrdc2, Drosha, Caml, 6030458C11Rik, Ube2i, Nudcd3, Cgrrf1, Pira6,
2300009A05Rik, Hebp1, Exosc4, D030056L22Rik, Slc9a1, Sh3glb1, Rnf38, Txndc9, Rabggta, Eif5b, Mtg2, Xrcc2, Cenpc1, Zfp319, Usb1, Rps7, Gm10509, Dtwd2, Ttc12, Txlnb, Tbp, Rad51ap1, Ferry3, Abl2, Upf3a,
Cnn2, Zmym5, Uggt1, Galk2, Boll, 4930453N24Rik, Wdr36, Armc5, Zfp696, Slc75a1, Cdk2ap2, Mrpl48, Ctse, Cdk7, Zfp280d, Ogfod2, Ppil3, Nme6, Nif3l1, Vamp9, Ufl1, Plpp2, Cmss1, Becn1, Sec63,
Morc2a, Gtpbp4, Med21, Katnal1, Tmem68, Tgs1, Rapgef5, Ints14, Nlrp1a, Foxd2, Adck1, Rccd1, Ddx39a, Sh3bp4, Myrf, Psmd7, Plaur, Gbp3, Syap1, Dnase2a, Ccar1, Tmem101, Fra10ac1, Cdc50c, Ltbp2,
Ccdc88c, Zfp961, Crtap, Rnf150, Cdk5rap3, Vps35l, Zfp661, Tmem14a, Sh3bp5, Pparg, Mrps5, Inpp5a, Cop1, Vcf1, Mtnap1, Rexo4, Eif1ad, Banf1, Zfp770, Tpd52, Fbxo31, Stx11, Pla2g12a, Itprip, Irak2,
Nudt5, Jagn1, Cdc123, Ccdc38, Amdhd1, Acyp2, Med18, Commd2, Apol8, Rps14, Nsun3, Mctp1, Klhl5, Ctsh, Ddx24, Trappc6a, Mnd1, Bloc1s3, 2010315B03Rik, Pop7, Nrde2, Mapk1ip1l, Septin7, Rpl7a, Psmd4,
1700018F24Rik, Il12rb2, Cmtm6, Chsy1, Samsn1, Stau2, Fbxo24, Fam3c, Pradc1, Cct7, Tet2, Eif1b, Dpagt1, Dab2, Cep76, Adgre1, Radil, Spns1, Vps37d, Gm4925, Arl1, Zbtb41, Nmnat1, Lzic, Rgcc,
Zfp619, Sbf1, Nfyc, Rmdn2, Pla2g2e, Itpr1, C1rl, Cdc14b, Aip, Gramd1a, Pira7, Pira4, Pira11, Irag2, Gm14548, Tm7sf3, Rpa2, Copz1, Nrip1, C330018D20Rik, Gm17455, Nagpa, Ccdc71l, Apbb1ip, Bbx
